Organism: Homo sapiens
Source: Enrichr library Virus-Host PPI P-HIPSTer 2020
Set type: human proteins that interact, or are predicted to interact, with a virus or viral protein
Resource: http://phipster.org/

Genes (12):
BRCA1, ESR1, GRB2, SFN, SRC, STAT1, YWHAB, YWHAE, YWHAG, YWHAH, YWHAQ, YWHAZ

Gene list: Cowpox virus CPXV129 protein (gene: CPXV129 CDS)
